Gene list: hsa-miR-4425
Species: Homo sapiens
Database: Harmonizome dataset TargetScan Predicted Nonconserved microRNA Targets
Link: http://www.targetscan.org/cgi-bin/targetscan/vert_70/targetscan.cgi?mirg=hsa-miR-4425
Set type: microRNA
Association: target gene-microRNA associations predicted using nonconserved miRNA seed sequences
Measurement: association by computational motif search

Genes (367):
ITGA9, EIF5B, H2AZ2, NOL4, CYP4X1, RINL, TMEM39B, SCG2, FNDC3A, NT5E, STAU1, FOXA1, IPO13, SLC36A3, CFAP44, MUC7, UNC45B, CDV3, FOXA2, COL3A1, CKAP2L, PRMT2, NID2, GTF2H2, SNAP25,
M1AP, GJB2, MACF1, NMRK1, CHIT1, IQCJ, EHBP1, PLPP5, SLC39A8, C9orf85, ROR1, RASAL2, AHRR, ASAP2, VWA5A, GNG12, STC1, POLR3B, PCDHA9, PTGER3, PADI4, ARL11, DUSP19, TPO, ANXA3,
RNASE9, CPD, NOL6, LOC100130451, KSR1, ZNF347, CAMK1D, HTR4, CCNT2, PLEKHA1, CRTAP, GTF2H5, SIDT1, GJD4, EPPIN, CWC27, RAB27B, SAMD7, MTMR11, PCSK2, SLC39A3, FAM161B, WDR33, TONSL, GABRB2,
BRCA2, SATL1, DNAAF6, RFC2, MFSD11, SLC25A43, EXOC3L2, ERLIN2, ATAT1, HACD3, CCT4, IL13RA1, ABAT, TNR, DCAF12L2, ERVV-1, VTCN1, LIMK1, KCNH4, METTL2A, SLC34A1, UBR3, GTF2H2C, UQCR11, PPP1R17,
TP53RK, WNK4, PAFAH1B2, OPCML, QPCTL, POU6F1, ZNF584, FAT3, TNFSF10, MINDY3, ADSS1, GLUD1, SRP19, PCDH7, CACYBP, NPTX2, EGFR, GPR143, UBXN7, SNX29, PLA2G2D, AGK, UMPS, CD164, ZNF200,
ZNF280A, COL15A1, MYO5A, SERPINF2, HSPA5, ZBP1, TSR1, MCTP2, IFRD1, TMEM267, ALDH3A2, NUP43, ZFP42, PRND, SYNCRIP, ZFP90, UNC45A, SLC38A10, ATP6AP1, C1QTNF6, ILK, BRWD1, VPS13A, FOXN1, ZNFX1,
CLEC1A, ZNF776, SH3D19, ARAP1, DEF8, YRDC, BACE2, PEG3, SHOX, TCTA, RTL4, CNP, NTN5, RNF217, PNMA8B, ATRX, PDRG1, MRPL57, CHRNB2, CXCL14, AMTN, PLEKHG2, VCL, RGS11, GFPT2,
FGF23, TRPS1, DCTN5, NEIL2, MYOD1, NRG3, PHAX, APRG1, INPP5F, STX12, ASXL1, KCNH8, PIP4K2A, SNX19, RB1CC1, PXDN, PDCD7, RCAN2, FNBP1L, EZH1, PALM2AKAP2, ARHGEF11, PDCD2, SLC47A1, EIF2B1,
SERINC1, GYPA, RPP14, ATP8A2, PDZD2, ZNF461, SULT1C2, ISG20L2, ATP11B, ZNF276, SCARA3, RAB26, POLR2E, GAB1, CENPV, PRSS16, XXYLT1, NAPG, YY1, KCTD18, CAPN13, SMIM7, ROGDI, RRM2B, OGG1,
NCBP2, TCHP, SLC46A1, ARMH3, TMC7, CDIN1, FKBP7, ADTRP, CSNK2A1, NWD1, ITGA2B, MREG, HOXA13, ZNF714, NACC1, RGS4, ENPP5, KCTD3, SP7, GRIA4, SAT1, GCNT2, CEP128, LINC01565, ZFP14,
EMB, TMED2, SNX20, ZNF74, NKX2-5, LRIT2, GIMAP1, NETO1, ZNF585A, XRCC5, MYDGF, PIM1, GJC1, ATF7IP2, C5orf63, LRRC10, TMPRSS15, COIL, RHOJ, ZNF169, WWC2, NKD1, LZTFL1, ZFX, UAP1,
UCP3, PODNL1, PEAK1, RP2, PRR23A, HCCS, DYDC2, FADS1, NXPE4, PRLR, MKI67, URB1, TGM2, ABI3, DHTKD1, AFAP1, KAT14, MEOX1, MARK4, RBM25, QNG1, TMEM50A, PPM1B, GNE, FGB,
SLC16A7, FOXP3, MRPL17, AK9, IGSF11, TTC19, ZNF678, TP53TG3B, TP53TG3C, PPM1L, ATN1, KCTD21, JHY, DCAF16, MECOM, SLC25A23, HAP1, ADRA1A, PRRX1, PLEKHS1, CAPRIN1, TM9SF4, ZBTB34, SFTPB, DOT1L,
MFAP4, PNPT1, GPLD1, VWA5B1, RACGAP1, ITIH5, RNASE13, ATG16L1, RUNDC1, GSTM4, C18orf63, CDRT4, TVP23C-CDRT4, ZNF559-ZNF177, SKA3, XG, PDZD7, MRPL10, RGPD5, CIAO1, SEC14L5, C4orf51, FZD2, PYM1, SLC35A4,
STAR, TPM4, PRDM1, GPC4, WFDC2, CD79A, SLC28A3, RGPD4, ZNF177, SMYD4, INSYN2A, PSME4, MKRN2OS, TMPRSS11A, ELF2, SOX2, GAB4
